# TG(20:4(8Z,11Z,14Z,17Z)/20:4(8Z,11Z,14Z,17Z)/o-18:0)

Organism: Homo sapiens
Source: Harmonizome dataset HMDB Metabolites of Enzymes
Set type: metabolite
Association: protein-metabolite associations by manual literature curation
Measurement: association by literature curation

Genes (34):
PLB1, LIPF, PNPLA4, DGAT1, PNLIPRP1, APOA4, P4HB, APOE, DGAT2, PNLIPRP2, APOA1, LIPE, PNPLA3, SLC27A1, APOB, PNLIP, CEL, LIPG, CPT1A, CETP, MOGAT3, LIPA, MTTP, CPT2, MGLL,
LPL, CPT1B, CD36, MOGAT2, MOGAT1, APOA5, LIPC, APOC3, CES1

Link: http://www.hmdb.ca/metabolites/HMDB55665
